Organism: Homo sapiens
Source: Harmonizome dataset TargetScan Predicted Nonconserved microRNA Targets
Set type: microRNA
Association: target gene-microRNA associations predicted using nonconserved miRNA seed sequences
Measurement: association by computational motif search

Genes (359):
AKR1B1, IMPA1, COX14, RFFL, LRIG2, ATP4B, RBSN, IFNA1, KBTBD2, STAM, PHLDA1, MZT2A, LAMTOR5, TMEM232, TOR3A, KCNS1, C1QTNF7, IL11, GMCL1, PPTC7, CHRNB2, SNX7, CFH, KCNA1, IFNA13,
MZT2B, KIF23, SGPP1, FIBCD1, DLAT, CFAP161, MAN2A2, SLC67A2, PTGER3, PSMD6, RBP5, C1QTNF5, POU6F1, STX6, OAS2, ANXA8, SACK1C, SCG2, NWD2, PARP9, ZCCHC4, ANXA8L1, INHBA, SH3RF3, SLC6A2,
SPR, RAB4A, TOR2A, C1orf94, TMEM165, ACSBG1, RECQL5, HTR3C, STMN4, HLA-DQB1, MPHOSPH6, MIER1, MTMR14, MZT1, APLN, ZNF449, GPR156, ZNF461, CREBL2, SNX19, SMIM17, ING4, SLC16A6, ELP1, SLC39A7,
EREG, SLC52A3, TPRA1, CCDC124, CELF4, RCCD1, ATP5MC3, JMJD7, TRIM32, STOM, FNIP2, CMBL, IDH3A, CTPS2, FAIM2, TBX3, ST6GALNAC2, DRAXIN, SIRPB1, AK9, DUOX2, LCN8, P3H1, ALPI, MRPS26,
SP100, RAB8A, ERG, LYPD6B, HEPACAM, SACK1A, MANEAL, SEPTIN5, CLEC16A, CIMAP1D, CCDC33, CABIN1, CEP41, SLC25A38, TGFB3, STK25, SCLY, MFRP, ZNF689, UCK2, CLRN1, CCR2, HOXC9, AP5Z1, PIGT,
NMT2, SLAMF7, RNF215, TCEAL8, TCEAL6, ACP1, DAP, MAP7D3, MYO1F, BMP7, P2RY11, SEC14L5, FAM13A, RAB26, MUC5B, GJB3, WNT4, KATNAL1, UBE2I, TBC1D12, LIMD2, ARL5A, PPAN-P2RY11, ADGRD1, STMN1,
PIP4K2B, CMTM4, PIRT, ERN1, PNPLA5, LAD1, KCNJ9, CDS2, MEF2C, TPK1, EPDR1, SSNA1, NTSR1, TVP23A, ARHGEF40, MLST8, SNX33, SLC35F2, DEPP1, EPHA8, CUX1, FAM234A, RAX2, ELMO1, ZC3H6,
LATS2, C22orf39, YWHAB, PAQR5, LRRC27, LY6E, F2RL2, MAP3K14, FATE1, ANTXR2, ZPLD1, S100A7A, WBP1L, IRAK1, RSPO4, DNAJC16, POLR1A, UNC93B1, HEPN1, RNF114, MYO1H, RPS6KL1, ANKEF1, LIPA, PRRT2,
ZC3H11A, SYNJ2, FLYWCH1, STX1B, JADE3, TGIF2, EGFR, ZNF74, TMEM201, MAPK14, NEK4, KIF1C, MTRNR2L4, SLC2A10, RNF19A, NUTM2G, ITGA9, GYPE, MYO3B, PSMB2, ALKBH7, GOSR2, CTC1, RARG, RNF223,
VPS4A, MTRNR2L10, FBRS, FZD5, AKAP7, NUP58, QTRT2, CLASP2, RCOR1, KDM8, ASB10, FAM86B1, CAPN6, MCFD2, FBXO27, SERPINB8, SNX29, FAM86C1P, ARHGAP45, CNKSR1, INAVA, C8orf44, PABPC1, RBBP4, KLHL6,
ENTPD7, KLRG2, ACSF3, MTG2, ZFP36L1, DFFA, MTRNR2L3, SREK1IP1, CYP7A1, YPEL5, SRP68, CASP9, MGAM, MMAB, MRPL22, PRELID3B, DDX23, ZNF658, OLFML2A, TOGARAM1, ZNF668, SHC4, GPR132, ELOA, LCLAT1,
BCL9, PSMB9, WDR91, GLUL, EEF2KMT, FOXI1, PIK3IP1, RUNX1, SLC71A1, VSIG10, SLC25A36, TBC1D9B, VRTN, COL17A1, PKD1L1-AS1, PTPN7, ZDHHC11, JAM3, IREB2, GALP, TRIB3, ATPAF1, PTPRE, CANT1, TYMSOS,
F3, UBE2QL1, EI24, ASF1B, ISX, NOL12, SLC30A2, ZBTB6, CNR2, DYRK1A, GJB4, MARCHF3, PCARE, DPH3, SLC30A4, RPS6KA6, SLC16A13, ADAM11, UBE2N, BBX, TTYH2, VASH1, ZNRF3, TMEM183A, MICAL3,
ABHD8, BICD2, VMA21, SRSF8, PAK6, CBLN4, OXNAD1, PI4K2A, ICE2, ZBTB46, MUC20, EIPR1, RET, CPN2, ARHGAP35, MRPL10, SLC34A2, TRIM8, SEC14L2, SLC34A1, RPRD1A, EPO, WBP2, SRF, PEBP1,
MKNK2, SGMS2, KANK4, RAB3D, ZBED4, EVA1A, NCAM1, DNM3, TNS1

Set: hsa-miR-3661
Link: http://www.targetscan.org/cgi-bin/targetscan/vert_70/targetscan.cgi?mirg=hsa-miR-3661
